GO term: response to interferon-beta
Species: Sus scrofa
Database: Gene Ontology annotations
Description: Any process that results in a change in state or activity of a cell or an organism (in terms of movement, secretion, enzyme production, gene expression, etc.) as a result of an interferon-beta stimulus. Interferon-beta is a type I interferon.
Identifier: GO:0035456
Synonyms: response to fiblaferon; response to fibroblast interferon; response to interferon beta
Parent terms: is a response to cytokine
Child terms with annotated genes: cellular response to interferon-beta (14)
Aspect: biological process
Evidence codes: IBA biological aspect of ancestor; IEA electronic annotation

Genes annotated directly: involved in, IEA (5):
- IKBKE (inhibitor of nuclear factor kappa B kinase subunit epsilon)
- PLSCR1 (phospholipid scramblase 1)
- IFNAR2 (interferon alpha and beta receptor subunit 2)
- SHFL (shiftless antiviral inhibitor of ribosomal frameshifting)
- XAF1 (XIAP associated factor 1)

Genes annotated directly: involved in, IBA (5):
- LOC102161418 (uncharacterized LOC102161418)
- LOC100626247 (interferon-induced transmembrane protein 1-like)
- A0A5G2QA15
- IFITM1 (interferon-induced transmembrane protein 1)
- LOC100519082 (interferon-induced transmembrane protein 1)

Further genes annotated to more specific terms (13):
- A0A286ZSP8
- CAMK2A (calcium/calmodulin dependent protein kinase II alpha)
- CDC34 (cell division cycle 34, ubiqiutin conjugating enzyme)
- HTRA2 (HtrA serine peptidase 2)
- IFNAR1 (interferon alpha and beta receptor subunit 1)
- IFNB1 (interferon beta 1)
- IRF1 (interferon regulatory factor 1)
- MNDA (myeloid cell nuclear differentiation antigen)
- OAS1 (2'-5'-oligoadenylate synthetase 1)
- PNPT1 (polyribonucleotide nucleotidyltransferase 1)
- TRIM6 (tripartite motif containing 6)
- UBE2G2 (ubiquitin conjugating enzyme E2 G2)
- UBE2K (ubiquitin conjugating enzyme E2 K)
